Organism: Drosophila melanogaster
Source: Alliance of Genome Resources disease annotations

Associated genes (4):
- smo (smoothened): implicated, CEA (P{UAS-smo.RNAi.U}unspecified) PMID:25639794
- Duox (Dual oxidase): implicated, CEA (P{UAS-Duox.RNAi.U}unspecified) PMID:25639794
- hh (hedgehog): implicated, CEA (P{UAS-hh.RNAi.U}unspecified) PMID:25639794
- ci (cubitus interruptus): implicated, CEA (P{UAS-ci.RNAi.U}unspecified) PMID:25639794

Further genes annotated to more specific terms (67):
Ace, Adgf-A, Adgf-A2, Adgf-B, Adgf-C, Adgf-D, Adgf-E, AGBE, Akt, Atf3, cact, CG10226, CG10587, CG14866, CG1492, CG15528, CG17636, CG43366, CG4829, Cht10, Cht11, Cht7, Cht8, cnc, conv,
Cyp12a4, Cyp12a5, Cyp12b2, Cyp12c1, Cyp12d1-d, Cyp12d1-p, Cyp12e1, Cyp18a1, Cyp301a1, Cyp303a1, Cyp304a1, Cyp305a1, Cyp49a1, dnc, Egfr, FoxP, GstT1, GstT2, GstT3, GstT4, Hr3, Hr96, Jra, lectin-24A, lectin-24Db,
lectin-46Cb, Mdr49, Mdr50, Mdr65, Mvl, Nos, phtm, pll, Snmp1, Snmp2, Spn85F, Tehao, tfc, Tl, Toll-4, Toll-9, vn

Disease: primary bacterial infectious disease
A bacterial infectious disease that results in infection by bacteria as a result of their presence or activity within the normal, healthy host, and their intrinsic virulence is, in part, a necessary consequence of their need to reproduce and spread.
Identifier: DOID:0050338
Synonyms: primary bacterial infectious diseases
Parent terms: is a bacterial infectious disease
Child terms with annotated genes: Buruli ulcer disease (1); leprosy (11); brucellosis (1); cholera (1); leptospirosis (1); Mycobacterium avium complex disease (1); tuberculosis (60); syphilis (1); melioidosis (3)
